Organism: Homo sapiens
Source: Gene Ontology annotations
Aspect: biological process
Evidence codes: IEA electronic annotation; ISS sequence or structural similarity

Genes annotated directly (1):
- LHX1 (LIM homeobox 1): involved in, ISS; IEA

GO term: uterine epithelium development
The progression of an epithelium of the uterus over time from its initial formation to the mature structure. An epithelium is a tissue that covers the internal or external surfaces of an anatomical structure.
Identifier: GO:0035847
Synonyms: uterus epithelial development
Parent terms: is a oviduct epithelium development; part of uterus development
